Relations of Homo sapiens PEX5 in curated interaction databases, through Pathway Commons

PEX5 interacts with ACAA1 (BioGRID) [PMID 26186194, 33961781]; ACAD10 (BioGRID) [PMID 36184612]; ACAD11 (BioGRID) [PMID 22002062, 30378028]; ACBD5 (BioGRID) [PMID 34079125]; ACD (IntAct/BioGRID) [PMID 21044950]; ACOT2 (BioGRID) [PMID 20178365]; ACOT4 (BioGRID) [PMID 20178365]; ACOT8 (IntAct/BioGRID) [PMID 20178365, 22002062, 25416956, 30378028]; ACOX1 (BioGRID) [PMID 20178365, 22002062, 28724525, 30378028]; ACOX2 (BioGRID) [PMID 20178365]; ACOX3 (BioGRID) [PMID 20178365]; AGPS (BioGRID) [PMID 22002062, 30378028, 34079125]; AGXT (IntAct/DIP/BioGRID/HPRD) [PMID 15911627, 20178365, 22529745]; AMACR (BioGRID) [PMID 20178365]; ANKRD50 (BioGRID) [PMID 26871637]; AP2B1 (BioGRID) [PMID 34079125]; AP2M1 (IntAct/BioGRID) [PMID 26186194, 28514442, 33961781]; AQP12B (BioGRID) [PMID 33961781]; ARL3 (BioGRID) [PMID 35844135]; ATG16L1 (BioGRID) [PMID 37689310]; ATM (IntAct/DIP/BioGRID/HPRD) [PMID 10567403, 26344566]; B4GALT2 (BioGRID) [PMID 33961781]; BAAT (BioGRID) [PMID 20178365]; BRCA1 (BioGRID) [PMID 21988832]; CACNB3 (BioGRID) [PMID 33961781].
PEX5 interacts with CAMK2D (IntAct) [PMID 29426014]; CAPRIN2 (IntAct/BioGRID) [PMID 25416956]; CAT (IntAct/BioGRID) [PMID 10567403, 20178365, 22002062, 29568061]; CCDC14 (IntAct/BioGRID) [PMID 25416956]; CCDC8 (BioGRID) [PMID 24711643]; CCND2 (BioGRID) [PMID 33961781]; CD93 (BioGRID) [PMID 33961781]; CEP43 (BioGRID) [PMID 33961781]; CFAP184 (BioGRID) [PMID 33961781]; CGREF1 (BioGRID) [PMID 33961781]; CNOT9 (BioGRID) [PMID 29395067]; COX14 (IntAct/BioGRID) [PMID 29568061]; CRAT (BioGRID) [PMID 20178365, 22002062, 30378028]; CRELD1 (BioGRID) [PMID 33961781]; CROT (BioGRID) [PMID 20178365]; CSTPP1 (BioGRID) [PMID 33961781]; CUL3 (BioGRID) [PMID 35563538]; DAO (BioGRID) [PMID 20178365]; DCTN2 (BioGRID) [PMID 34079125]; DDO (BioGRID/HPRD) [PMID 9820813, 20178365]; DECR2 (BioGRID) [PMID 20178365, 22002062, 30378028]; DHRS4 (BioGRID) [PMID 20178365, 22002062, 30378028]; DUSP16 (BioGRID) [PMID 33961781]; ECE2 (BioGRID) [PMID 33961781]; ECH1 (BioGRID) [PMID 20178365, 21988832, 22002062, 30378028].
PEX5 interacts with ECI2 (BioGRID) [PMID 20178365, 22002062, 30378028]; EEF1AKMT4 (BioGRID) [PMID 33961781]; EEF1AKMT4-ECE2 (BioGRID) [PMID 33961781]; EHHADH (BioGRID) [PMID 20178365, 22002062, 30378028]; ENTPD1 (BioGRID) [PMID 33961781]; EP400P1 (BioGRID) [PMID 25416956]; EPHX2 (BioGRID) [PMID 20178365]; ERLEC1 (BioGRID) [PMID 33961781]; EXD2 (BioGRID) [PMID 32877691]; FAM3D (BioGRID) [PMID 33961781]; FAS (BioGRID) [PMID 34917906]; FBXO7 (BioGRID) [PMID 33961781]; FIS1 (BioGRID) [PMID 20178365, 32877691]; FKBP8 (BioGRID) [PMID 32877691]; FTSJ3 (BioGRID) [PMID 33961781]; GARS1 (BioGRID) [PMID 33961781]; GDPD5 (IntAct/BioGRID) [PMID 25416956]; GLMN (IntAct/BioGRID) [PMID 32296183]; GNPAT (BioGRID) [PMID 20178365, 22002062, 30378028]; GOLGA1 (BioGRID) [PMID 34079125]; GSK3A (BioGRID) [PMID 36779422]; GSK3B (IntAct/BioGRID) [PMID 29568061, 36779422]; GSTK1 (BioGRID) [PMID 20178365, 22002062, 30378028]; HACL1 (BioGRID) [PMID 20178365, 22002062, 30378028]; HAO1 (BioGRID) [PMID 20178365].
PEX5 interacts with HAO2 (BioGRID) [PMID 20178365]; HCN1 (BioGRID) [PMID 33961781]; HLX (BioGRID) [PMID 33961781]; HMGCL (BioGRID) [PMID 20178365]; HNRNPH1 (IntAct/BioGRID) [PMID 26760575, 32296183]; HOOK1 (BioGRID) [PMID 28718761]; HOXA7 (IntAct/BioGRID) [PMID 21988832]; HSD17B4 (BioGRID) [PMID 20178365, 22002062, 30378028]; HSDL2 (BioGRID) [PMID 22002062, 30378028]; HSPA1A (BioGRID/HPRD) [PMID 11415446, 33961781]; HSPA1B (BioGRID/HPRD) [PMID 11415446, 33961781]; HSPA7 (BioGRID) [PMID 33961781]; IDE (BioGRID) [PMID 20178365]; IDH1 (BioGRID) [PMID 20178365]; IFNG (BioGRID) [PMID 33961781]; IQCN (IntAct/BioGRID) [PMID 28514442, 33961781]; KIAA0408 (BioGRID) [PMID 33961781]; KRT8 (BioGRID) [PMID 34079125]; KXD1 (BioGRID) [PMID 33961781]; LDHB (IntAct/BioGRID) [PMID 25416956]; LONP2 (BioGRID) [PMID 20178365, 22002062, 30378028]; MAD2L1BP (BioGRID) [PMID 33961781]; MAGEA9 (BioGRID) [PMID 33961781]; MAGEA9B (BioGRID) [PMID 33961781]; MAP3K6 (BioGRID) [PMID 33961781].
PEX5 interacts with MARCHF5 (BioGRID) [PMID 32877691]; MAVS (BioGRID) [PMID 32877691]; MGST3 (IntAct/BioGRID) [PMID 29568061]; MKRN3 (IntAct/BioGRID) [PMID 25416956]; MLYCD (BioGRID) [PMID 20178365]; MOV10 (BioGRID) [PMID 22658674]; MPV17 (BioGRID) [PMID 20178365]; MTCH1 (BioGRID) [PMID 32877691]; MTCH2 (BioGRID) [PMID 32877691]; MYH9 (IntAct/BioGRID) [PMID 26496610]; NDN (IntAct/BioGRID) [PMID 32529326]; NEU2 (IntAct/BioGRID) [PMID 26186194, 28514442, 33961781]; NOS2 (BioGRID) [PMID 20178365]; NPAS1 (BioGRID) [PMID 33961781]; NUDT19 (BioGRID) [PMID 20178365]; NUDT3 (IntAct/BioGRID) [PMID 21900206]; NUDT7 (BioGRID) [PMID 20178365]; NUFIP2 (IntAct/BioGRID) [PMID 21653829]; NXF1 (BioGRID) [PMID 22658674]; OCIAD1 (BioGRID) [PMID 32877691]; PAOX (BioGRID) [PMID 20178365]; PDZK1 (IntAct/BioGRID/HPRD) [PMID 16189514]; PECR (BioGRID) [PMID 20178365, 22002062, 28724525, 30378028]; PEX1 (BioGRID) [PMID 30375424, 36184612]; PEX10 (BioGRID/HPRD) [PMID 10837480, 22002062, 30378028].
PEX5 interacts with PEX12 (BIND/IntAct/BioGRID/HPRD) [PMID 10562279, 10837480, 12096124, 12456682, 22002062, 30378028]; PEX13 (BioGRID/HPRD) [PMID 8858165, 11865044, 22002062, 30375424, 30378028]; PEX14 (BIND/IntAct/BioGRID/HPRD) [PMID 10022913, 10212238, 10837480, 11865044, 12096124, 19197237 and 5 more]; PEX19 (IntAct) [PMID 21525035]; PEX2 (BioGRID) [PMID 22002062, 30378028]; PEX26 (BioGRID) [PMID 30375424]; PEX3 (BioGRID) [PMID 34079125]; PEX6 (BioGRID) [PMID 30375424]; PEX7 (BioGRID/HPRD) [PMID 11546814, 11865044, 22002062, 30375424, 30378028]; PHYH (BioGRID) [PMID 33961781]; PIPOX (BioGRID) [PMID 20178365]; PLEC (IntAct/BioGRID) [PMID 30021884]; PLGRKT (IntAct) [PMID 29568061]; POLR3H (BioGRID) [PMID 33961781]; POT1 (IntAct/BioGRID) [PMID 21044950]; PRDX5 (BioGRID) [PMID 20178365]; PRR13 (IntAct/BioGRID) [PMID 25416956]; PSAP (IntAct/BioGRID) [PMID 32296183]; PSMA2 (BioGRID) [PMID 28724525]; PTGR3 (BioGRID) [PMID 22002062, 30378028]; PTPN1 (BioGRID) [PMID 32877691]; PTRH2 (BioGRID) [PMID 29568061]; PXMP2 (BioGRID) [PMID 34079125]; PXN (BioGRID) [PMID 34079125]; RAMP1 (BioGRID) [PMID 33961781].
PEX5 interacts with RANBP6 (BioGRID) [PMID 22863883]; RHOT2 (BioGRID) [PMID 32877691]; RIGI (BioGRID) [PMID 32513696]; RMDN3 (BioGRID) [PMID 32877691]; RNF145 (BioGRID) [PMID 33961781]; RPL14 (BioGRID) [PMID 25416956]; RPS27A (DIP) [PMID 26344566]; RPS6KA2 (BioGRID) [PMID 31678930]; S100A6 (IntAct/BioGRID) [PMID 25416956]; SCARB1 (HPRD) [PMID 14652019]; SCP2 (BioGRID) [PMID 20178365]; SCRN2 (IntAct/BioGRID) [PMID 32296183]; SDHA (BioGRID) [PMID 33961781]; SIRT3 (IntAct/BioGRID/HPRD) [PMID 16189514]; SLC27A2 (BioGRID) [PMID 20178365]; SLX4 (IntAct) [PMID 19596235]; SNAP91 (BioGRID) [PMID 33961781]; SNUPN (IntAct/BioGRID/HPRD) [PMID 16169070]; SQSTM1 (IntAct/DIP/BioGRID) [PMID 26344566]; SSTR5 (HPRD) [PMID 16012170]; SSX3 (BioGRID) [PMID 33961781]; STK11 (BioGRID) [PMID 33961781]; SYTL5 (BioGRID) [PMID 33961781]; TECR (BioGRID) [PMID 33961781]; TGFA (BioGRID) [PMID 33961781].
PEX5 interacts with TIMMDC1 (IntAct/BioGRID) [PMID 32296183]; TINF2 (IntAct/BioGRID) [PMID 21044950]; TLCD3A (BioGRID) [PMID 33961781]; TM6SF1 (IntAct/BioGRID) [PMID 25416956]; TMEM154 (BioGRID) [PMID 33961781]; TOMM20 (IntAct/BioGRID) [PMID 29568061]; TOMM22 (IntAct/BioGRID) [PMID 29568061]; TOMM7 (IntAct/BioGRID) [PMID 25416956]; TRIM24 (BioGRID) [PMID 30479348]; TRIM33 (BioGRID) [PMID 31753913]; TRIM37 (BioGRID) [PMID 28724525]; TRIM67 (BioGRID) [PMID 36215168]; TUBA8 (BioGRID) [PMID 20178365, 22002062, 30378028]; TYSND1 (BioGRID) [PMID 22002062, 30378028]; UBA52 (DIP) [PMID 26344566]; UBB (DIP) [PMID 26344566]; UBC (IntAct/DIP) [PMID 26344566]; USP2 (BioGRID) [PMID 26484888]; USP9X (BioGRID) [PMID 22371489]; VASP (BioGRID) [PMID 34079125]; VPS33B (BioGRID) [PMID 29778605]; VWA8 (BioGRID) [PMID 32877691]; XPO1 (BioGRID) [PMID 26673895]; ZDHHC5 (IntAct) [PMID 31402609]; ZFAND3 (IntAct/BioGRID) [PMID 32296183].
PEX5 interacts with ZNF772 (IntAct/BioGRID) [PMID 25416956]; ZRANB1 (BioGRID) [PMID 35944360].